cellular response to iron ion starvation
Candidozyma auris, Gene Ontology annotations

Any process that results in a change in state or activity of a cell (in terms of movement, secretion, enzyme production, gene expression, etc.) as a result of deprivation of iron ions.

Identifier: GO:0010106
Parent terms: is a cellular response to starvation; part of intracellular iron ion homeostasis
Aspect: biological process
Evidence codes: IEA electronic annotation

Genes annotated directly (3):
- B9J08_000418: acts upstream of or within, IEA
- B9J08_002785: acts upstream of or within, IEA
- B9J08_003966: acts upstream of or within, IEA
